# Gram-Negative Bacterial Infections

Organism: Rattus norvegicus
Source: Rat Genome Database disease ontology annotations
Evidence codes: ISO sequence orthology

Infections caused by bacteria that show up as pink (negative) when treated by the gram-staining method.

Genes annotated directly (7):
- Amer1 (APC membrane recruitment protein 1): ISO PMID:30062471
- Gclc (glutamate-cysteine ligase, catalytic subunit): susceptibility, ISO PMID:24593045
- Il17a (interleukin 17A): susceptibility, ISO PMID:20437253
- Il1b (interleukin 1 beta): ISO PMID:20308302
- Rnase3 (ribonuclease A family member 3): ISO from CTD PMID:21696142
- Slc6a4 (solute carrier family 6 member 4): ISO PMID:16548890
- Ugt1a1 (UDP glucuronosyltransferase family 1 member A1): ISO PMID:16339353

Further genes annotated to more specific terms (205):
Mmp13, Gsta4, Ccl5, Tlr7, C9, Ido1, Cxcl3, Slc9a3, Ifngr2, Il22ra2, Psca, Galc, Lss, Cd274, Ido2, Muc5ac, Rapgef3, Cpb2, Hba-a1, Cd1d1, Cxcl6, Mmp9, Cxcl2, Hmgcr, Il17f,
Col6a2, Ache, Ahr, Dhcr24, Fgf2, Mir21, Rnasel, Atp1b2, Marco, Serpinf1, Apoe, Tnfrsf1b, Ccl2, Ptx3, Il10, Cyp2c6, Mir146a, Tlr2, Klrb1, Il21, Ldlr, Tcf7, Prkaa1, Spink1, Hamp,
Duox2, Ccr5, Ace, Ccnd2, Tfrc, Ifngr1, Cfb, Tcl1a, Defb1, Il23a, Plac8, Sftpb, Chit1, F2, Ifng, Ltb4r, C8a, Fgf7, Cxcr2, Cdh1, Cysltr1, Col3a1, Anxa2, Mbl2, Mapk8,
Spib, Crp, Cd163, Il27, Ms4a1, Prdx5, Muc2, Tlr4, Fcgr2a, Tnfrsf13c, Npc1, Cp, Cfh, Cxcl9, Tlr5, Slc11a1, RT1-Db1, Tff3, Mir155, Atm, Cxcl10, Fcer2, RT1-Bb, Il33, Mthfr,
Il24, Vip, Cd40lg, Foxp3, Nod1, C8b, Tnf, Cd40, Mir222, Mucl3, Ccl17, Flt1, Hba-a2, Dnase1l3, Pik3cd, Cd86, Cfd, Ptpn11, Mavs, Irak3, RT1-CE13, Htra3, Tff1, Aicda, Add1,
Trem1, Erbb2, Il17c, Trpa1, Dctn4, Mmp2, Coq7, Pde4a, Bche, Slc6a14, Il13, Acvr1b, Plaur, Gab1, Mmp14, Gstp1, Adar, Nos2, Fut2, Icam1, Cd46, Ifna1, Il1rn, Myd88, Inhba,
Casp3, Lta, Cxcl1, Col1a1, Pten, Tlr9, Cx3cl1, Pdcd1, C3, Il4, Socs3, Hdc, Clec5a, Birc3, Cdkn1b, Cybb, Pld4, Ccl20, Muc5b, Ptprz1, Slc26a9, Csf3, Abcb1a, Egfr, Csf2,
Cfp, Hmox1, Egf, Tgfb1, Flot1, Il6, Tff2, Cftr, Pik3cg, F2r, Hp, Ntrk2, Abo, Il12b, Nod2, Pecam1, Lcn2, Tnfrsf1a, Sting1, Klrk1, Ccl4, Il18, Col6a1, Tap2, Muc6,
Cxcl15, RT1-Ba, Ank1, Cxcr1, Ada

Identifier: DOID:9008945
Synonyms: Gram-Negative Bacterial Infection
Parent terms: is a bacterial infectious disease
Child terms with annotated genes: legionellosis (15); brucellosis (6); Q fever (6); campylobacteriosis (3); tularemia (7); leptospirosis (8); Rickettsiaceae Infections (5); Burkholderia Infections (8); Vibrio Infections (5); Tick-Borne Diseases (16); Enterobacteriaceae Infections (49); Borrelia Infections (9); Fusobacteriaceae Infections (1); Bordetella Infections (2); Pseudomonas Infections (39); Chlamydiaceae Infections (26); Helicobacter Infections (53); Neisseriaceae Infections (22); Mycoplasmatales Infections (37); Pasteurellaceae Infections (21)
